Organism: Danio rerio
Source: FishEnrichr library Phenotype GeneRIF Predicted zscore
Set type: genes predicted for the term from their co-expression with genes already linked to it

Genes (90):
abrab acvrl1 add3a adgra2 adora2aa ahr2 amotl2a aqp8a.1 avpr1ab bmp10 ccdc80 cdh5 creb3l2 crip2 crispld2 csrp1a cxcl18b dhh dock1 dpt dusp6 ednraa egfl7 egfra egr1
epas1b esama etsrp fgfrl1b flt1 flt4 fosab fosl2 foxc1b frem1b has2 heg1 hes1 hspa12b igf2b il6st itga5 jdp2b kank2 kdm6ba kdr kdrl kif7 klf2b klf4
lrp5 macf1a mcamb mmp15b mtf1 mul2 mvp myo18ab myo1cb myog notch1b nrarpb ntn1a pdgfrb piezo1 popdc2 prdm5 rhoua sdc4 sele smad7 socs3a sox18 sox7 spry4
stab2 stat3 tbx18 tcf21 tgfb1a tgfb2 tie1 tll1 tmem88a trpv4 urp1 vegfd wt1a wt1b zdhhc16a

Gene set: vascular endothelial growth factor signaling pathway
